fenvalerate
Homo sapiens, DSigDB

Evidence: PubChem bioassay activity

Targets (3):
- AR (androgen receptor): Ratio Potency (uM) 50.8881 uM
- ESR1 (estrogen receptor 1): Potency 13.6854 uM
- NR1H4 (nuclear receptor subfamily 1 group H member 4)
